# pericentric heterochromatin

Organism: Homo sapiens
Source: Harmonizome dataset GO Cellular Component Annotations 2015
Set type: cellular component

Heterochromatin that is located adjacent to the CENP-A rich centromere 'central core' and characterized by the modified histone H3K9me3. (Gene Ontology, GO_0005721)

Genes (14):
- BAZ1B (bromodomain adjacent to zinc finger domain 1B)
- CBX1 (chromobox 1)
- CBX3 (chromobox 3)
- CBX5 (chromobox 5)
- CENPC (centromere protein C)
- DNMT1 (DNA methyltransferase 1)
- ESCO2 (establishment of sister chromatid cohesion N-acetyltransferase 2)
- HELLS (helicase, lymphoid specific)
- IKZF1 (IKAROS family zinc finger 1)
- INCENP (inner centromere protein)
- KMT5C (lysine methyltransferase 5C)
- LRWD1 (leucine rich repeats and WD repeat domain containing 1)
- MACROH2A1 (macroH2A.1 histone)
- NCAPD3 (non-SMC condensin II complex subunit D3)

Link: http://amigo.geneontology.org/amigo/term/GO:0005721
